Compounds and their targets, Probes & Drugs
Organism: Homo sapiens

PD083005: PIK3CA (biochemical pActivity 6.68); MTOR (cellular pActivity 8.77)
PD084770: PIK3CA (biochemical pActivity 6.68); MTOR (cellular pActivity 8.96)
PD083216: PIK3CA (biochemical pActivity 6.7); MTOR (cellular pActivity 8.7)
PD084615: PIK3CA (biochemical pActivity 6.71); CDK7 (biochemical pActivity 5.78); FLT3 (biochemical pActivity 8.72)
PD083698: PIK3CA (biochemical pActivity 6.71); MTOR (biochemical pActivity 9.0; cellular pActivity 9.0)
PD180999: PIK3CA (biochemical pActivity 6.72); PIK3CG (biochemical pActivity 5.63); MTOR (biochemical pActivity 5.78; cellular pActivity 5.62)
PD084921: PIK3CA (biochemical pActivity 6.75); MTOR (biochemical pActivity 9.0)
PD140064: PIK3CA (biochemical pActivity 6.76); PIK3CG (covalent; biochemical pActivity 5.41)
PD081837: PIK3CA (biochemical pActivity 6.79); FLT3 (biochemical pActivity 9.91)
PD084200: PIK3CA (biochemical pActivity 6.83); MTOR (biochemical pActivity 8.33)
PD081895: PIK3CA (biochemical pActivity 6.83); MTOR (cellular pActivity 8.7)
PD140075: PIK3CA (biochemical pActivity 6.92); PIK3CG (covalent; biochemical pActivity 5.01)
PD082325: PIK3CA (biochemical pActivity 6.98); MTOR (biochemical pActivity 9.42)
PD081027: PIK3CA (biochemical pActivity 7.04); MTOR (biochemical pActivity 6.02)
PD082007: PIK3CA (biochemical pActivity 7.05); MTOR (biochemical pActivity 8.46)
PD142944: PIK3CA (biochemical pActivity 7.05; cellular pActivity 7.05)
PD080839: PIK3CA (biochemical pActivity 7.07); MTOR (cellular pActivity 9.52)
PD142943: PIK3CA (biochemical pActivity 7.07; cellular pActivity 7.07)
PD082897: PIK3CA (biochemical pActivity 7.08); MTOR (cellular pActivity 8.57)
mTOR inhibitor 9f: PIK3CA (biochemical pActivity 7.09); MTOR (biochemical pActivity 8.9)
PD084236: PIK3CA (biochemical pActivity 7.1); MTOR (biochemical pActivity 9.36)
PD082935: PIK3CA (biochemical pActivity 7.12)
PROTAC PI3Kα degrader-1: PIK3CA (biochemical pActivity 7.15); PIK3CD (biochemical pActivity 7.38); PIK3CB (biochemical pActivity 6.53)
PD081303: PIK3CA (biochemical pActivity 7.16); MTOR (biochemical pActivity 9.0)
PD085246: PIK3CA (biochemical pActivity 7.18); MTOR (biochemical pActivity 8.62; cellular pActivity 9.0)
PD082337: PIK3CA (biochemical pActivity 7.18); MTOR (cellular pActivity 9.52)
PD082043: PIK3CA (biochemical pActivity 7.19); MTOR (biochemical pActivity 5.79)
PD084545: PIK3CA (biochemical pActivity 7.22)
PD085278: PIK3CA (biochemical pActivity 7.22)
PD084430: PIK3CA (biochemical pActivity 7.22); MTOR (biochemical pActivity 5.87); PIK3R1 (biochemical pActivity 7.22)
PD080680: PIK3CA (biochemical pActivity 7.24); MTOR (biochemical pActivity 9.25)
PD082716: PIK3CA (biochemical pActivity 7.24); PIK3CG (biochemical pActivity 6.17); MTOR (biochemical pActivity 5.14; cellular pActivity 5.14)
PD083466: PIK3CA (biochemical pActivity 7.26); MTOR (cellular pActivity 9.1)
PD082331: PIK3CA (biochemical pActivity 7.28); MTOR (biochemical pActivity 8.7)
PD082339: PIK3CA (biochemical pActivity 7.28); PIK3CG (biochemical pActivity 5.95); MTOR (biochemical pActivity 6.2; cellular pActivity 6.16)
PD081887: PIK3CA (biochemical pActivity 7.3); MTOR (biochemical pActivity 6.12)
PD083624: PIK3CA (biochemical pActivity 7.31); MTOR (biochemical pActivity 9.3)
PD084896: PIK3CA (biochemical pActivity 7.35); MTOR (biochemical pActivity 5.92)
PD080696: PIK3CA (biochemical pActivity 7.38)
PD085345: PIK3CA (biochemical pActivity 7.39); MTOR (cellular pActivity 9.22)
